Gene set: kif5b
Species: Homo sapiens
Database: Harmonizome dataset GeneRIF Biological Term Annotations
Description: kinesin family member 5B.  (NCBI Entrez Gene Database, 3799)
Set type: biological term
Association: gene-biological term associations from literature-supported statements describing functions of genes
Measurement: association by literature curation

Genes (11):
- CALU (calumenin)
- DYNC1H1 (dynein cytoplasmic 1 heavy chain 1)
- DYNLL1 (dynein light chain LC8-type 1)
- KCNA5 (potassium voltage-gated channel subfamily A member 5)
- KIF5B (kinesin family member 5B)
- KIF5C (kinesin family member 5C)
- MIR203A (microRNA 203a)
- PDGFRA (platelet derived growth factor receptor alpha)
- RANBP2 (RAN binding protein 2)
- RRBP1 (ribosome binding protein 1)
- STX1A (syntaxin 1A)
